Gene group: WNK lysine deficient protein kinases (WNK)
Species: Homo sapiens
Database: HGNC gene groups
Description: References: PMID:21248166.
Identifier: HGNC group 1899

Members (4):
- WNK1 (WNK lysine deficient protein kinase 1)
- WNK2 (WNK lysine deficient protein kinase 2)
- WNK3 (WNK lysine deficient protein kinase 3)
- WNK4 (WNK lysine deficient protein kinase 4)
